Transcription factor: ZNF248 (zinc finger protein 248)
Species: Homo sapiens
Database: TFLink, small- and large-scale evidence

Targets (2):
- TRAV12-1 (T cell receptor alpha variable 12-1)
- TRPM4 (transient receptor potential cation channel subfamily M member 4)
